Organism: Homo sapiens
Source: Enrichr library DisGeNET
Set type: genes associated with a disease
Resource: https://www.disgenet.org

Genes (57):
- AGER (advanced glycosylation end-product specific receptor)
- APOE (apolipoprotein E)
- APP (amyloid beta precursor protein)
- BCL2 (BCL2 apoptosis regulator)
- CCR2 (C-C motif chemokine receptor 2)
- CD36 (CD36 molecule (CD36 blood group))
- CD47 (CD47 molecule)
- CDR3 (Cerebellar degeneration-related autoantigen-3)
- CHMP1B (charged multivesicular body protein 1B)
- CST3 (cystatin C)
- DCD (dermcidin)
- EMD (emerin)
- FOXP3 (forkhead box P3)
- GNE (glucosamine (UDP-N-acetyl)-2-epimerase/N-acetylmannosamine kinase)
- H1-0 (H1.0 linker histone)
- HK1 (hexokinase 1)
- HLA-C (major histocompatibility complex, class I, C)
- HLA-DRB1 (major histocompatibility complex, class II, DR beta 1)
- HLA-DRB3 (major histocompatibility complex, class II, DR beta 3)
- HMGB1 (high mobility group box 1)
- ICOSLG (inducible T cell costimulator ligand)
- IFNG (interferon gamma)
- IL6 (interleukin 6)
- LILRB1 (leukocyte immunoglobulin like receptor B1)
- LMNA (lamin A/C)
- LOC102723996 (ICOS ligand)
- MAP1LC3A (microtubule associated protein 1 light chain 3 alpha)
- MAPT (microtubule associated protein tau)
- MMP1 (matrix metallopeptidase 1)
- MMP9 (matrix metallopeptidase 9)
- MOK (MOK protein kinase)
- MSTN (myostatin)
- NR3C1 (nuclear receptor subfamily 3 group C member 1)
- NT5C1A (5'-nucleotidase, cytosolic IA)
- OPTN (optineurin)
- PABPC1 (poly(A) binding protein cytoplasmic 1)
- PLAAT4 (phospholipase A and acyltransferase 4)
- PMP22 (peripheral myelin protein 22)
- POLG (DNA polymerase gamma, catalytic subunit)
- PRNP (prion protein (Kanno blood group))
- PSMB10 (proteasome 20S subunit beta 10)
- PSME1 (proteasome activator subunit 1)
- PTPRC (protein tyrosine phosphatase receptor type C)
- RBM45 (RNA binding motif protein 45)
- RIGI (RNA sensor RIG-I)
- ROBO3 (roundabout guidance receptor 3)
- RRM2B (ribonucleotide reductase regulatory TP53 inducible subunit M2B)
- SDC1 (syndecan 1)
- TARDBP (TAR DNA binding protein)
- THBS1 (thrombospondin 1)
- TIMP1 (TIMP metallopeptidase inhibitor 1)
- TNFRSF12A (TNF receptor superfamily member 12A)
- TRBV20OR9-2 (T cell receptor beta variable 20/OR9-2 (non-functional))
- TTR (transthyretin)
- TWNK (twinkle mtDNA helicase)
- UBB (ubiquitin B)
- VCP (valosin containing protein)

Gene set: Inclusion Body Myositis (disorder)
